Organism: Homo sapiens
Source: MSigDB 2026.2.Hs, Human Phenotype Ontology

Members (19):
- ALOX12B (arachidonate 12-lipoxygenase, 12R type)
- ALOXE3 (arachidonate epidermal lipoxygenase 3)
- ANAPC1 (anaphase promoting complex subunit 1)
- CAMK2B (calcium/calmodulin dependent protein kinase II beta)
- EED (embryonic ectoderm development)
- EZH2 (enhancer of zeste 2 polycomb repressive complex 2 subunit)
- HRAS (HRas proto-oncogene, GTPase)
- IFT122 (intraflagellar transport 122)
- IFT140 (intraflagellar transport 140)
- ITPR3 (inositol 1,4,5-trisphosphate receptor type 3)
- MBTPS2 (membrane bound transcription factor peptidase, site 2)
- MSX1 (msh homeobox 1)
- NSD1 (nuclear receptor binding SET domain protein 1)
- PTBP1 (polypyrimidine tract binding protein 1)
- RNU12 (RNA, U12 small nuclear)
- RNU4-2 (RNA, U4 small nuclear 2)
- SUZ12 (SUZ12 polycomb repressive complex 2 subunit)
- TRPS1 (transcriptional repressor GATA binding 1)
- WNT10A (Wnt family member 10A)

Gene set: HP_THIN_NAIL
Thin nail. Nail that appears thin when viewed on end. [https://orcid.org/0000-0002-0736-9199, PMID:19125433]
Exact source: HP:0001816
